# PMC3189923-pone.0025991.s001.xlsx-CENPS-Unnamed 1 CENPS

Organism: Homo sapiens
Source: Enrichr library Rummagene transcription factors
Set type: gene sets mined from supplementary tables of open-access papers
Resource: https://rummagene.com/

Genes (436):
ACD, ACHE, ACTC1, ACTL6A, ACVRL1, ADAT1, ADORA2B, ADRB2, ADRM1, ADSL, AFAP1L2, AGGF1, AGO1, AGO4, AGRN, AIFM1, AKT1, AKT2, AMBP, AMOT, APBB2, APC, APPL1, APTX, ARL6,
ATF6, ATG10, ATG16L1, ATG4C, ATP23, ATP7A, ATR, ATXN3, ATXN7, AUH, AURKAIP1, BARD1, BAX, BBC3, BCL2L1, BCS1L, BLM, BRCA1, BRCA2, BRCC3, BRPF1, BTG2, BUB1B, CALY, CAPN10,
CARD10, CAV2, CCNE2, CD40, CDC25A, CDC42EP1, CDC42EP2, CDC45, CDK11A, CDK11B, CDK5R1, CDK5RAP1, CDKN1A, CDKN1C, CDKN3, CENPE, CENPF, CENPH, CEP63, CEP76, CHEK2, CIT, CLASP2, CLPB, CNTRL,
COX10, COX18, CPAP, CPSF3, CRNKL1, CSDC2, CSTF1, CSTF2, CTCF, CTNNB1, CUL3, DBR1, DDIT3, DDX11, DDX11L8, DDX12P, DDX20, DFFA, DFFB, DHX15, DHX16, DHX8, DKC1, DLC1, DLG1,
DLG4, DMTN, DNAJC19, DNMT3B, DSCC1, DTYMK, DUT, DVL1, DVL1P1, E2F1, EDA2R, EDN2, EDNRB, EGFR, EIF2A, EIF2B1, EIF2B2, EIF2B3, EIF2B5, ERBIN, ETF1, EXO1, EXOSC2, EXOSC3, EXOSC5,
EXOSC7, EYA1, EYA3, FAS, FEN1, FGD6, FKBP1A, FKBP1C, FOXO4, FSCN1, FSCN2, GADD45A, GEMIN8, GGCT, GLI2, GLRX2, GNL1, GRSF1, GSN, GTF2A2, GTF2H1, GTSE1, H1-10, H1-2, H1-4,
H2AC4, H2AC8, H2BC13, H2BC5, HAT1, HCFC1, HDAC4, HDAC8, HELB, HIPK2, HIRIP3, HMGN2, HNRNPDL, HSPA4, HUWE1, IFT172, IL12A, INCENP, ING5, INHBA, INO80, INTS10, INTS12, INTS4, INTS7,
IVNS1ABP, JADE3, JMY, KAT5, KCNQ5, KIF15, KNL1, KPNA1, L3MBTL2, LAMC1, LATS2, LEO1, LETM1, LIG1, LIG3, LIN7A, LPXN, LSM5, LYST, MAD2L1, MAD2L1BP, MAD2L2, MAEL, MAP3K2, MAPK8,
MCM3, MCM3AP, MCM5, MFN2, MIPEP, MORF4L1, MPHOSPH10, MPHOSPH8, MRPS11, MRPS26, MSH2, MSH3, MSH6, MTIF3, MTRF1, MUL1, MYL2, NAA10, NAA11, NAE1, NAPG, NCAPG, NCAPH, NCBP1, NCBP2,
NCBP2L, NDC1, NDE1, NDUFAF1, NHEJ1, NHP2, NIFK, NOL8, NOP14, NOP56, NOP58, NTHL1, NUAK2, NUFIP1, NUP133, NUSAP1, OGG1, OPA1, ORC1, ORC2, P2RX7, PARD3, PARD6B, PARP1, PBK,
PBRM1, PCBP1, PCF11, PCNA, PDGFA, PDGFB, PDGFC, PDS5B, PES1, PFDN6, PHF5A, PHLDA3, PICALM, PIK3R1, PIK3R3, PKN1, PLAGL1, PNRC2, POLA1, POLB, POLD4, POLE3, POLQ, POP4, PPIG,
PPP2R1A, PPT1, PRDX5, PRIM1, PRKCD, PRKRA, PRMT6, PRMT7, PRPF3, PRPF6, PSMG1, PSMG2, QTRT2, RAD51, RBBP4, RBBP8, RBM15B, RBM6, RBMS2, RBMY1A1, RBMY1B, RBMY1C, RBMY1D, RBMY1E, RBMY1F,
RBMY1J, RBPMS, REC8, RECQL, RFC3, RIMS1, RNASEH2A, RNF168, RNF20, RNF8, RNGTT, RNMT, RP9, RPA2, RPA3, RPL11, RPS16, RPS6KA5, RRM2, RSRC1, RUNX3, RUVBL1, SAA1, SAA2, SAMM50,
SASS6, SEH1L, SERBP1, SET, SETMAR, SETSIP, SF3A1, SF3A3, SF3B1, SFN, SLC25A4, SLU7, SMAD3, SMARCAD1, SMARCB1, SMC1A, SMC2, SMG5, SMG7, SNCA, SNRNP40, SNRPA1, SNRPB, SNRPB2, SNRPD1,
SNRPD2, SNRPD3, SNRPG, SNRPGP15, SOD2, SPAG5, SPAST, SPHK1, SRRM1, SRSF1, SRSF10, SRSF2, SRSF7, SSB, STK16, STMN3, SUMO1, SUPT5H, SUPT6H, SURF1, SYK, SYNPO, TAF1, TAF12, TAF1L,
TAF5L, TAF6L, TAOK3, TARDBP, TDG, TERF2IP, TERT, TESK2, TFAM, TFB2M, TGFA, THRA, TIMM50, TIPIN, TJP1, TLN2, TOMM22, TOP3A, TOPBP1, TOPORS, TPM1, TRA2B, TRIM27, TRIP6, TRMU,
TRNT1, TSEN2, TSN, TTF1, TTK, TUBGCP4, TUBGCP6, TXNL4A, U2AF1, UBE2N, UBE2NL, UPF3B, URM1, USF2, USP1, USP16, USP39, UVRAG, UXT, VCL, VCP, VMA21, WDR12, WDR55, WIPF1,
WRNIP1, XPC, XRCC3, XRCC4, XRCC6, XRN2, ZBTB17, ZFP36L1, ZRANB2, ZWILCH, ZWINT

Study: PMC3189923
